CAMTA2 (calmodulin binding transcription activator 2)
Homo sapiens, ChEA3 tissue library, hematopoietic

Content: genes co-expressed with the factor in samples of this tissue

Co-expressed genes (300):
SPI1, ARHGEF1, ARAP1, ZBTB7B, GMIP, PLXNB2, NBEAL2, TCIRG1, EHBP1L1, INPPL1, CTSZ, EFHD2, ARRB2, PPP1R9B, WAS, MARK2, GNAI2, PPP1R12C, MBD6, ANAPC2, PBX2, MYO1F, PNPLA2, HDAC10, ZYX,
SUN2, FMNL1, SH3BP1, GRK2, CLCN7, PITPNM1, MYH9, SBNO2, RNF166, LRCH4, NDOR1, RARA, HK3, FLNA, CCDC88B, PNPLA6, CARD9, KIFC2, CLASRP, CORO1A, CIC, SRRM2, VSIR, RAB5C, IMPDH1,
NEURL4, NPEPL1, PLCB2, APOBR, TSC22D4, PRKACA, ITGB2, DGKZ, UNC93B1, OGFR, CSK, CHMP4B, ARHGAP45, GRINA, PRR12, TMEM259, LENG8, ACADVL, STAC3, LMF2, GNB2, GRN, VASP, PARP10, DCAF15,
NADK, STAT6, ARHGAP4, NCOR2, PLPPR2, DNM2, SIRPA, GAA, PREX1, ZMIZ2, ARHGAP30, HLA-C, RP5-966M1.6, ABHD17A, MAN2B1, FBRS, PSAP, LTB4R2, HLA-B, COTL1, PKN1, FGR, FLII, RASAL3, TLN1,
TEPSIN, MGAT1, RIN3, MYO1G, GSK3A, TRAPPC14, DDX39B, ATXN7L3, ZNF865, ACAP3, JUNB, ATXN2L, ZNF316, TELO2, ESRRA, NFAM1, CYBA, INO80E, ATG16L2, GRK6, MAPK8IP3, ARHGDIA, MIDN, SEPTIN9, SLC38A10,
CORO1B, FURIN, ACTN4, RXRA, LASP1, TBC1D9B, MAPK7, PCNX3, TYK2, RNPEPL1, RAPGEF1, DNAJC5, RASGRP2, TGOLN2, PIEZO1, WDTC1, REXO1, SDF4, PLEC, AP5B1, ISY1-RAB43, SSH3, ELF4, OSBPL5, CLPTM1,
OS9, SLC75A1, MYO9B, SIPA1, TGFB1, CICP14, KLF16, USF2, MAP3K11, CSNK1G2, AC093162.5, ZDHHC8, KMT2D, PGAP6, CAPN1, AKT1, BAG6, CTSD, SLC6A6, FCGR2C, PTK2B, RGS14, PTPN23, CNOT3, ZFP36,
ARHGEF10L, SH3BP5L, PRAM1, MID1IP1, MS4A14, ABR, KCNQ1, PLEKHM2, PRKCD, DLG4, HLA-A, ARFGAP1, TRAF7, CSF1R, RASA3, LIMD2, TPP1, PRRC2A, DNAJB2, ARHGEF2, RP11-958N24.1, CFP, RAB35, PPP6R1, ABHD16B,
BRD2, PPP1R15A, ARL8A, HNRNPUL1, G6PD, UNC13D, STIMATE-MUSTN1, HCK, TMC6, ZNF598, CAPN15, UBALD1, TTYH3, ARHGAP33, AIFM3, SH3BP2, APH1A, MSN, CHD3, PFN1, USP19, ITGAM, WASH5P, HNRNPUL2-BSCL2, GNB1,
KCNAB2, ABCD1, SF3A2, EHD1, MINK1, BCL6, U2AF2, RP11-1212A22.1, PPP1R18, GAS7, SCAF1, DUSP1, APLP2, AP2A1, ATP13A1, CHPF2, ZFAND3, LRP10, TMEM102, MAP7D1, TLE5, STX11, RAB40C, LAMP1, MYO15B,
TAP2, IKBKG, HSF1, LILRB2, PKD1P1, AMDHD2, FBXW5, RALY, ATF6B, IL10RA, MGAT4B, MCL1, ADGRE5, NELFB, SH2B2, NOMO2, POLR2A, RPS6KA4, IER2, RHOT2, SART1, SNRNP70, RNASET2, TNFRSF1B, STK10,
VIM, AJM1, FRAT1, PACS1, ZMYND15, PLEKHO2, ADAM8, LSM14B, ZBTB22, INTS1, ARRDC1, AHNAK, ABTB1, DAGLA, GDI1, IKBKGP1, MEF2D, TBC1D2, ZNF710, UBTD1, ATP6AP1, C10orf105, AC005943.2, SCYL1, SF1
